Organism: Gallus gallus
Source: Gene Ontology annotations
Aspect: biological process
Evidence codes: IBA biological aspect of ancestor; IEA electronic annotation; ISS sequence or structural similarity

Genes annotated directly (6):
- A0A8V0Z7X1: involved in, IBA
- CHP1 (calcineurin like EF-hand protein 1): involved in, ISS
- DYSF (dysferlin): involved in, IBA
- HACE1 (HECT domain and ankyrin repeat containing E3 ubiquitin protein ligase 1): involved in, ISS; IBA
- NSFL1C (NSFL1 cofactor): involved in, ISS
- USO1 (USO1 vesicle transport factor): involved in, IBA

Genes annotated directly: involved in, IEA (9):
- DCSTAMP (dendrocyte expressed seven transmembrane protein)
- LOC112529982 (syntaxin-4-like)
- OPA1 (OPA1, mitochondrial dynamin like GTPase)
- STX18 (syntaxin 18)
- STX2 (syntaxin 2)
- STX3 (syntaxin 3)
- STX7 (syntaxin 7)
- VPS33B (VPS33B late endosome and lysosome associated)
- VTI1A (vesicle transport through interaction with t-SNAREs 1A)

Further genes annotated to more specific terms (65):
A0A8V1ABB1, ANKFY1, ATL2, ATP13A2, BNIP1, C9orf72, CAV2, CHMP3, EEA1, EPG5, GAPDH, GAS6, GOSR1, GOSR2, MYH10, MYH9, PIKFYVE, PIP4K2A, RAB14, RAB20, RAB2A, RAB34, RAB38, RAB39A, RAB42,
RAB7A, RAB7B, RUBCNL, RUFY1, SEC22B, SNAP25, SNAP29, SOX30, STX10, STX11, STX16, STX17, STX19, STX1A, SYT11, SYT4, SYT7, TGFBRAP1, TLK1, TMEM175, TMEM27, TOM1, TSNARE1, VAMP1, VAMP2,
VAMP3, VAMP4, VAMP7, VCPIP1, VPS16, VPS18, VPS33A, VPS41, VPS4A, VPS8, VTI1B, YIPF4, YIPF5, YIPF7, YKT6

GO term: membrane fusion
The membrane organization process that joins two lipid bilayers to form a single membrane.
Identifier: GO:0061025
Synonyms: cellular membrane fusion
Parent terms: is a membrane organization
Child terms with annotated genes: fusion of virus membrane with host plasma membrane (1); organelle membrane fusion (67)
